# interstinal hyperperistalsis

Organism: Mus musculus
Source: Mouse Genome Informatics, Mammalian Phenotype annotations of single-gene genotypes

increased intestinal movement characterized by waves of alternate circular contraction and relaxation of the muscular walls of the bowel that move bowel contents forward

Genes whose perturbation gives this phenotype (2):
- Adgrg7 (adhesion G protein-coupled receptor G7): Adgrg7<tm1Wfro>/Adgrg7<tm1Wfro> PMID:24574718
- Rbks (ribokinase): Rbks<tm1d(EUCOMM)Wtsi>/Rbks<tm1d(EUCOMM)Wtsi> PMID:27194947

Identifier: MP:0003291
Synonyms: hyperanakinesia
Parent terms: is a abnormal intestinal peristalsis
